# SPI1 (Spi-1 proto-oncogene) (part 6 of 12)

Organism: Homo sapiens
Source: UniBind robust binding sites
Method: ChIP-seq peaks with a well-placed motif match, within 1000 bases of a transcription start site; from most of the collection's experiments

Genes with a site, most supported first, continued:
SPATA2, LINC01271, TFAP2C, PMEPA1, NKILA, RAB22A, GMEB2, MHENCR, RNU6-426P, AP001439.1, GRIK1-AS3, KRTAP20-4, UMODL1-AS1, SLC19A1, IL17RA, ENSG00000229492, ENSG00000260924, ENSG00000289481, LRRC74B, ENSG00000206145, ENSG00000290799, SDF2L1, ENSG00000224086, IGLV5-48, ZNF280A,
ENSG00000226420, AL022323.3, OSM, AC005005.3, SLC5A4, APOL6, ENSG00000279805, ENSG00000228274, TOMM22, SGSM3, ENSG00000229999, TEF, ENSG00000180150, SMC1B, RIBC2, ENSG00000289160, NCAPH2, LMF2, ENSG00000273272, VHL, ENSG00000287964, COLQ, AC010139.1, RNU7-10P, KAT2B,
NR1D2, THRB, ENSG00000272554, RARB, ENSG00000272166, OXSM, TRANK1, ENSG00000235339, CCR1, PTH1R, MYL3, CCDC12, DHX30, PLXNB1, C3orf62, ZMYND10, PCBP4, PBRM1, AC097015.1, ACTR8, CCDC66, PTPRG-AS1, ENSG00000242741, CNTN3, ENSG00000243915,
CPOX, PLCXD2, GTPBP8, AC074044.1, SIDT1, QTRT2, CCDC191, POGLUT1, FAM162A, DAGARR, SNX4, ENSG00000239503, ENSG00000243022, NUDT16, G2E3P1, RNU6-509P, AGTR1, CPB1, MME, GMPS, SCHIP1, BRD7P2, ENSG00000241767, ENSG00000239238, ENSG00000206120,
DVL3, CLDN1, ATP13A4, ENSG00000225473, ENSG00000224614, NAA50P2, SENP5, ENSG00000289446, NCBP2-AS1, DRC9, AL121750.1, ENSG00000280310, TRMT44, ENSG00000284648, ENSG00000279918, CCDC149, ENSG00000250038, AC097480.2, LINC02472, WDR19, ENSG00000249207, PDS5A, ATP8A1, GUF1, AC104066.4,
LNX1-AS2, GNRHR, SCARB2, FRAS1, ENSG00000248117, ENOPH1, ENSG00000227304, LIN54, ABRAXAS1, PTPN13, C4orf36, ENSG00000248019, LAMTOR3, ENSG00000286124, ENSG00000288913, ENSG00000196656, LTV1P1, TNIP3, LOC124900775, NDUFC1, NAA15, IL15, ENSG00000151611, LSM6, TLR2,
GUCY1A1, APELA, SAP30-DT, AC114798.1, AHRR, TRIP13, NDUFS6, LINC02102, NPR3, TARS1, PRELID3BP4, ITGA2, MIER3, LNCBRM, KIF2A, ENSG00000288643, AC010273.2, CCNB1, LOC340090, ENSG00000249293, POLK, WDR41, GPR150, ELL2, FAM174A,
FAM174A-DT, STARD4-AS1, NREP, RNU6-644P, SLC12A2, SLC12A2-DT, RNU7-53P, GDF9, UQCRQ, RPS10P11, ENSG00000120709, SNHG4, MZB1, CXXC5, VTRNA1-3, AC005618.3, HDAC3, PCDH12, MIR6499, LOC105378231, CIR1P1, ZBED8, WWC1, ERGIC1, FAF2,
GRK6, CBY3, AL138831.2, ENSG00000288904, ENSG00000260239, LOC105374910, TMEM14C, AL022724.3, SIRT5, MCUR1, 5S_rRNA, ENSG00000289981, SLC17A3, SLC17A2, H4C4, H2BC13, H2AC13, ZKSCAN3, ENSG00000176998, HLA-V, TRIM39, HCG18, ENSG00000288587, SKIC2, NELFE,
DNAH8, TREML4, FOXP4, ATP6V0CP3, RNU6-754P, ENPP4, AL035701.1, LOC105375082, KIAA1586, MTO1, ENSG00000286084, ENSG00000218803, TRAPPC3L, CALHM5, RSPH4A, ENSG00000225549, CENPW, AL591468.2, FUCA2, UTRN, AL024474.2, AL023806.2, RAET1E, ENSG00000285991, AL078582.1,
FBXO5, MTRF1L, MIR3692, DYNLT1, ERMARD, DYNLT2, LINC00574, ENSG00000230444, MRM2, ENSG00000286192, GNA12, FOXK1, RBAKDN, GLCCI1, RPL6P21, ITGB8, TOMM7, ENSG00000286703, MALSU1, ENSG00000253552, AC004080.4, CREB5, AOAH-IT1, TRGV5, ELK1P1,
HUS1, RNU6-1091P, ENSG00000227910, ENSG00000287588, ENSG00000291153, PMS2P4, APTR, ENSG00000232756, CYP51A1, CYP51A1-AS1, ANKIB1, KRIT1, ENSG00000285953, ENSG00000289027, AC000065.2, BAIAP2L1, PPP1R35, PPP1R35-AS1, ENSG00000225807, DLD, ST7-AS2, TSPAN12, RNU6-11P, ATP6V1F, FLNC-AS1,
NRF1, RNU6-1154P, TRIM24, GIMAP1, GIMAP1-GIMAP5, NUB1, ENSG00000289248, ENSG00000253853, LINC02950, AC107918.6, RPL32P19, FHIP2B, ENSG00000289461, EPHX2, DUSP4, ENSG00000285601, LEPROTL1, ENSG00000289334, WRN, AC137579.1, NSD3, HTRA4, SLC20A2, SMIM19, SPIDR,
RB1CC1, ENSG00000288818, AC022679.2, RPL37P6, ENSG00000242970, RPL17P31, SULF1, ENSG00000253778, AC037450.1, CIBAR1, PDP1, MIR378D2HG, MIR378D2, GEM, POP1, RIDA, UBR5, EIF3E, DSCC1, RNU6-628P, MYC, MIR1205, DNAAF11, PHF20L1, KCNK9,
LY6S-AS1, GLI4, ENSG00000255050, VPS28, TONSL, PPP1R16A, ZNF7, AK3, AL353151.2, MIR4665, MLLT3, IL11RA, ENSG00000235619, LOC105376034, ENSG00000223716, PABIR1, C9orf40, ENSG00000203321, RFK, NTRK2, LINC02872, SPIN1, SHC3, LINC03062, RPL21P86,
PRXL2C, COL15A1, ENSG00000270412, LOC100288416, FKBP15, POLE3, ZBTB26, PSMB7, AL162586.2, DPM2, BBLN, SPOUT1, ENSG00000288956, AL158207.2, RN7SL328P, MED22, RPL7A, SURF4, REXO4, WDR5, ENSG00000273249, DNLZ, SNAPC4, EGFL7, CLIC3,
MT-TH, MT-TS2, P2RY8, HADHBP1, ENSG00000291314, PRPS2, TCEANC, GEMIN8, RAI2, ENSG00000249467, OTUD5, ENSG00000288908, MAGIX, MTMR8, LAS1L, MSN, VSIG4, ENSG00000225925, ZMYM3, OGT, CHIC1, MAP2K4P1, AL451105.2, PGK1, TENT5D,
CHMP1B2P, ENSG00000213704, TIMM8A, TBC1D8B, PRPS1, MIR892C, LOC100420321, MIR4330, VAMP7, ENSG00000290841, ENSG00000286009, DDX3Y, ACAP3, ATAD3A, PEX10, TNFRSF14, ENSG00000238164, AL031848.2, LOC124900452, ENSG00000270282, GPR157, RNU5E-1, RNU5E-4P, AL021155.5, PDPN,
HSPB7, ENSG00000285853, CAPZB, HP1BP3, AL050344.1, AL020996.3, CEP85, ENSG00000224311, IFI6, ENSG00000228589, SNHG3, TMEM39B, TXLNA, TFAP2E-AS1, AL139286.2, MNMIP1, ENSG00000230955, ENSG00000284623, ENSG00000238063, ZFP69B, SLFNL1-AS1, ATP6V0CP4, ENSG00000236200, IPO13, ENSG00000288573,
ENSG00000229815, PIK3R3, LINC00853, ENSG00000225506, TUT4, CZIB, CZIB-DT, ENSG00000226938, AC096536.3, TACSTD2, PATJ, ENSG00000271200, ENSG00000288804, DNAJC6, PDE4B, SLC35D1, RNU6-387P, ENSG00000225167, ENSG00000181227, MIR7156, HS2ST1, ENSG00000279778, TGFBR3, RPAP2, GLMN,
GCLM, F3, ENSG00000288736, SLC30A7, DPH5-DT, S1PR1, CYB561D1, AMIGO1, KCNA10, CEPT1, DRAM2, INKA2, INKA2-AS1, RPL6P2, ENSG00000198857, HMGCS2, FCGR1BP, RNVU1-23, RNVU1-14, AC245014.3, ENSG00000244619, ENSG00000232265, AC245100.1, FCGR1A, PLEKHO1,
AL590133.1, S100A16, ILF2, MIR8083, GATAD2B, SLC39A1, FLAD1, ENSG00000289593, NAXE, ENSG00000286005, FCRL4, IFI16, RPL34P1, Z99758.1, ENSG00000234604, LOC124900432, CACNA1E, ENSG00000271558, RNU6-983P, ENSG00000229989, ENSG00000214796, REN, MIR135B, DYRK3, DYRK3-AS1,
CR1, ENSG00000289071, AC105275.2, ENAH, ENSG00000289602, LINC01703, ENSG00000289348, GUK1, RNF187, ENSG00000279306, TMEM78, ENSG00000289057, HEATR1, RNU6-1089P, SMYD3, ENSG00000252011, LINC02897, ADARB2, ENSG00000228291, PRKCQ-AS1, LOC124902542, OPTN, ENSG00000289266, CDNF, HSPA14,
MSANTD7, ST8SIA6-AS1, ENSG00000286924, ENSG00000279029, FAM238A, SVIL-AS1, LOC105376473, MTPAP, CUL2, ZNF239, ZFAND4, WASHC2C, ENSG00000290460, RBP3, WASHC2A, WASHC2EP, ASAH2, LOC107984236, ENSG00000289834, ENSG00000213025, AIFM2, C10orf105, ASCC1, ANAPC16, RNU6-805P,
AC091769.2, ENSG00000215086, ENSG00000272916, ADK, ENSG00000236797, AC012560.1, GHITM, ANKRD22, IFIT1, CYP26A1, FFAR4, NOC3L, ERLIN1, SLF2, AL138762.1, TRIM8, RNU6-1231P, XPNPEP1, GFRA1, BAG3, HMX2, TUBGCP2, FUOM, SIGIRR, AP006621.4,
KCNQ1, OR51M1, OR52B6, TMEM41B, ZNF143-AS1, RPL23AP65, H3P33, AC124276.1, SNORD14B, NAV2, ENSG00000270607, ANO3, LIN7C, BDNF-AS, ENSG00000254489, ENSG00000241228, AC009656.1, RAG1, ENSG00000280331, ACCSL, LINC02704, ATG13, HARBI1, ENSG00000254879, YPEL4,
PATL1, MS4A6E, MIR6747, GANAB, ZBTB3, WDR74, MAP4K2, CDC42BPG, VPS51, RNASEH2C, OVOL1-AS1, AP001107.3, ENSG00000289560, B4GAT1, B4GAT1-DT, AP003419.3, PTPRCAP, ACY3, SMIM38, FOLR1-AS1, INPPL1, PDE2A, ARHGEF17, RAB6A, AP002770.1,
POLD3, LRRC32, KCTD14, RAB30, CREBZF, LOC101929104, MED17, AP000786.1, PIWIL4, SESN3, CARD16, CASP1P2, CWF19L2, RNU2-60P, SIK2, RNU6-1107P, HTR3A, RBM7, C11orf71, ENSG00000255663, ENSG00000280032, CD3D, KMT2A, AP001267.2, OAF,
AP000755.2, OR10G7, VWA5A, OR8G7P, STT3A, ST3GAL4, ETS1, MIR6090, LOC100419058, AC005414.1, ENSG00000246627, NCAPD2, MRPL51, TPI1, ENSG00000111671, RPL13P5, ENO2, LPCAT3, ENSG00000246115, CLEC4E, A2M, LINC02367, ENSG00000255727, EPS8, STRAP,
RASSF8, RPLP2P4, ENSG00000257237, TMEM117, ADCY6, ADCY6-DT, TUBA1A, AQP6, ENSG00000271018, LETMD1, KRT75, ENSG00000289154, BLOC1S1, ENSG00000258311, SMARCC2, PTGES3, AC026120.3, METTL1, EEF1AKMT3, ENSG00000257953, AC080011.1, GNS, ENSG00000288591, RNA5SP362, ENSG00000256835,
LOC100128674, NUDT4, HAL, ENSG00000257878, ENSG00000257489, GLT8D2, TXNRD1, PRDM4, CMKLR1, FAM222A, ATP2A2, ENSG00000289311, ENSG00000257935, AC026765.2, COQ5, AC084018.2, RILPL1, TMED2, ENSG00000247373, ENSG00000280354, AC073578.2, XPO4, MICU2, ENSG00000231650, ENSG00000273628,
PDX1, ENSG00000289302, HMGB1, TEX26-AS1, ENSG00000226968, TSC22D1, LOC105370185, ENSG00000170919, AL359880.1, DIS3, PIBF1, UCHL3, ENSG00000261553, ENSG00000178734, CLN5, ENSG00000283208, SLAIN1, MIR3665, POU4F1, OBI1, MIR17HG, CLDN10, RPL7L1P12, LOC107984574, BIVM,
ARGLU1, ENSG00000272274, LINC03082, PRECSIT, TUBGCP3, AL137002.1, METTL17, ENSG00000256379, TRAV38-2DV8, TRDJ3, RNU6-1046P, CARMIL3, FITM1, ENSG00000289757, ENSG00000283016, DTD2, ENSG00000203546, LINC00609, MDGA2, DMAC2L, CDKL1, AL359397.1, FRMD6, ERO1A, BMP4,
LOC124903317, RPS15AP4, GPHN, ADAM21, SYNJ2BP, SYNJ2BP-COX16, AC004974.1, RGS6, ENSG00000133961, AC007686.5, ALKBH1, SLIRP, SERPINA2, SERPINA12, EVL, LINC00523, HSP90AA1, WDR20, RCOR1, KLC1, PPP1R13B, PPP1R13B-DT, INF2, GPR132, IGHV3-7,
IGHV3-23, IGHV3-30, ENSG00000291258, ENSG00000259269, CCDC9B, VPS18, EXD1, ENSG00000285920, JMJD7-PLA2G4B, JMJD7, AC020659.2, MAP1A, SORD2P, RNU1-119P, SHF, ENSG00000259354, FGF7, ENSG00000259577, AC068726.1, RPS13P7, ENSG00000199730, MINDY2, AC025918.1, AC092757.2, RPL7AP75,
GTF2A2, TLN2, RPS27L, AC011939.2, DIS3L, ENSG00000260657, CORO2B, EWSAT1, GLCE, KIF23, KIF23-AS1, MIR4513, MPI, PRMT2IP, NEIL1, ENSG00000275645, ENSG00000289561, LOC100420205, ENSG00000289704, AC024270.3, PDE8A, TICRR, WDR93, PEX11A, RN7SL346P,
VPS33B, VPS33B-DT, ENSG00000284946, AC068831.6, CRAT37, ENSG00000289464, TUBAP12, POLR3K, SNRNP25, TELO2, TMEM204, IFT140, MAPK8IP3-AS1, NUBP2, NTHL1, TSC2, ZSCAN32, ZNF174, USP7, AC007601.2, AC136624.1, ITPRIPL2, ENSG00000261427, METTL9, IGSF6,
ENSG00000262587, LCMT1P1, ATP2A1, NFATC2IP, SMG1P5, ENSG00000279196, ITGAD, HEATR3, ENSG00000259843, NOD2, IRX3, CES1, MT1F, NUP93-DT, AC009118.1, SETD6, ENSG00000289004, RIPOR1, ENSG00000280214, AC126773.6, AP1G1, DHODH, CTRB1, AC009063.1, GSE1,
AC126696.1, CDK10, LINC02166, RPH3AL-AS1, TLCD3A, RILP, MIR22HG, AC099684.3, ANKFY1, PLD2, MINK1, RNF167, SLC25A11, ALOX12P2, FGF11, AC113189.1, AC135178.6, CFAP52, MIR4731, RN7SL792P, PIGL, UBB, SNHG29, SMCR2, LLGL1,
LGALS9C, ENSG00000289213, ENSG00000227078, SYPL1P2, ENSG00000263368, TMEM97, RAB34, ERAL1, RNU6-1034P, ENSG00000290082, RPL21P123, RAD51D, SLFN13, ENSG00000265799, RNA5SP442, KAT2A, GHDC, MIR548AT, AC107993.1, HMGB3P27, ATP5MGP7, IFI35, CFAP97D1, CD300LG, FZD2,
ENSG00000233483, PNPO, ENSG00000234494, SNX11, HOXB-AS1, HOXB2, IGF2BP1, AC091133.3, PHOSPHO1, FLJ40194, AC006487.2, DLX4, PPP1R9B, LUC7L3, ENSG00000248702, AC004584.1, COIL, SCPEP1, AC004584.3, RNU4-13P, APPBP2, ENSG00000259349, PPM1D, ENSG00000254114, LOC105371856,
CEP112, RN7SL735P, ENSG00000237854, LOC124904048, ENSG00000291214, FBF1, ZACN, CYGB, ST6GALNAC1, ENSG00000279886, USP36, TIMP2, CBX4, LOC124904076, AC110285.5, AC139530.1, ENSG00000262660, MRPL12, ALYREF, MILIP, AC132872.1, HEXD, ENSG00000176912, ENOSF1, AP000894.4,
SMCHD1, GAPLINC, EPB41L3, L3MBTL4-AS1, TWSG1, TWSG1-DT, ENSG00000267570, MC5R, MIR320C1, ENSG00000264345, DSC1, ENSG00000267797, TPGS2, ENSG00000267337, PIAS2, C18orf54, STARD6, AC012301.2, ENSG00000243256, LINC00305, CCDC102B, ZNF236-DT, ENSG00000266844, RBFADN, FSTL3,
PALM, ENSG00000288704, MBD3, AC005256.1, MIR6789, JSRP1, LMNB2, ZNF57, ENSG00000288906, MPND, AC011498.3, PLIN3, ENSG00000275234, ENSG00000288669, ANGPTL4, RAB11B, RAB11B-AS1, ENSG00000279827, MIR4322, RAVER1, AC114271.1, ICAM3, ILF3, ILF3-DT, ZNF627,
ZNF833P, ZNF443, ENSG00000268870, C19orf53, AC008686.1, GIPC1, AC008764.3, SLC27A1, ELL, ZNF98, AC011516.1, ENSG00000269837, AC093074.1, GAPDHS, ZBTB32, ZNF790-AS1, ZNF345, ENSG00000268510, ENSG00000187534, C19orf47, ENSG00000279759, SERTAD1, COQ8B, CYP2T3P, POU2F2,
ENSG00000254887, MIR4323, GSK3A, ENSG00000279539, ZNF428, FBXO46, MYPOP, AC093503.2, DACT3-AS1, MIR3191, BSPH1, TSKS, MIR6800, ETFB, ENSG00000269388, LINC01530, ZNF615, LENG1, ENSG00000249189, LENG8-AS1, CDC42EP5, MIR6803, TMEM150B, SSC5D, ZNF470-DT,
ZNF805, ZNF547, TRAPPC2B, ENSG00000268133, ZNF417, ENSG00000269476, ZNF606, ZNF606-AS1, MIR6806, ENSG00000268230, ZNF584, LOC105373411, KLF11, AC104794.2, AC068286.1, HS1BP3, LBH, RNA5SP90, AC012593.1, AC016995.1, RNU6-198P, MTA3, OXER1, LOC107985876, PREPL,
CAMKMT, ENSG00000232696, PSME4, SPTBN1, AC007250.1, ENSG00000289943, ENSG00000289176, LINC01800, GFPT1, DUSP11, RTKN, INO80B, INO80B-WBP1, LOXL3, SUCLG1, ENSG00000289076, AC062037.3, POLR1A, AC008268.1, ANKRD39, RNU7-96P, MITD1, MRPL30, REV1, ENSG00000234177,
MRPS9, MRPS9-AS2, UXS1, AC096669.1, ACOXL-AS1, EPB41L5, AC012363.1, TMEM185B, GLI2, RPS17P7, BIN1, RPL6P5, GALNT5, AC009961.4, CD302, ENSG00000224467, AC008063.2, GALNT3, SPC25, AC007556.1, ERICH2, GAD1, AC007405.2, DCAF17, METTL8,
PMS1, COQ10B, FZD5, ENSG00000234281, AC079610.2, CXCR1, IHH, ZFAND2B, ENSG00000227432, SGPP2, ENSG00000289018, PTMA, AC097713.1, LINC02610, AC012485.1, ENSG00000235351, SNPH, DDRGK1, LINC01433, AL121757.2, CHGB, ENSG00000229766, TMX4, LOC613266, ENSG00000218902,
SEC23B, NAA20, ENSG00000279447, NANP, ZNF337-AS1, AL034550.1, NOL4L-AS1, NOL4L-DT, CEP250, ERGIC3, ENSG00000289373, SAMHD1, PLCG1, PLCG1-AS1, PABPC1L, ENSG00000283142, LOC101929863, PLTP, LOC100131496, ENSG00000224565, UBE2V1, AL161937.1, LINC01275, RIPOR3-AS1, BCAS1,
ZBP1, PSMA7, SS18L1, AL499627.1, NTSR1, YTHDF1, AL121845.4, MIR1914, UCKL1, ENSG00000233236, MIR155, ADAMTS1, LINC01695, RWDD2B, ATP5PO, RUNX1-AS1, SETD4, ENSG00000236677, RPL3P1, RNU6-1149P, PFKL, ENSG00000205424, MIR648, USP18, KRT18P62,
TMEM191A, IGLV10-54, IGLV1-41, IGLV3-15, ENSG00000253963, CHCHD10, ENSG00000225098, RHBDD3, ENSG00000227201, ENSG00000289888, SLC35E4, MORC2, RNF185, ENSG00000285404, FBXO7, IFT27, PVALB, Z82185.1, TMPRSS6, POLR2F-AS1, MGAT3, ATF4, PHF5A, PRR5, BRD1,
KLHDC7B-DT, CRELD1, ENSG00000289763, PPARG, MKRN2, RPL32, CCDC174, CMTM6, MLH1, EPM2AIP1, ENSG00000288720, CCR2, ENSG00000288718, WDR6, RHOA, TCTA, ENSG00000290318, SEMA3B, MIR6872, ENSG00000272762, ACY1, AC116036.2, KCTD6, THOC7-AS1, ADAMTS9,
KBTBD8, AC020655.1, SAMMSON, EIF4E3, LINC00870, GXYLT2, RNU6-557P, ROBO1, AC108690.1, NSUN3, DHFR2, OR5H2, TIGIT, ZBTB20-AS5, PLA1A, BTNL12P, RNU6-232P, LOC105374088, LINC02016, MRPL3, LOC105374114, ARMC8, SLC25A36, U2SURP, U2SURP-AS1,
ENSG00000240216, LOC124909446, P2RY1, ENSG00000240666, VEPH1, EIF5A2, AC061708.1, MTHFD2P7, AC125613.1, ENSG00000276690, PLA2G10P1, VWA5B2, LIPH, IGF2BP2, EIF4A2, GMNC, MELTF, FYTTD1, RPL35A, CTBP1, ENSG00000249673, TMEM128, ENSG00000289032, STK32B, AC097381.3,
LINC02517, GPR78, ENSG00000246095, LINC00504, PPARGC1A, EEF1A1P21, ENSG00000250906, LIMCH1, ENSG00000260519, ARL9, AC105390.1, SMR3B, ENSG00000250315, SHROOM3, ENSG00000250546, BDH2, ENSG00000288685, BBS7, BBS7-DT, UCP1, AC139720.2, SMAD1, SH3D19, MSMO1, CPE,
DDX60, AADAT, AGA-DT, ENSG00000286256, TLR3, FLJ38576, ENSG00000248537, LOC100422687, GUSBP1, ENSG00000250984, RPL9P17, RNU6-378P, TMEM183AP2, ENSG00000249572, RAI14, SELENOP, ZBTB35, ENSG00000248092, PELO, ITGA1, ITGA2-AS1, ENSG00000249069, IL6ST, IL6ST-DT, LOC105378998,
CENPH, ENSG00000280187, NAIP, ENSG00000250387, CERT1, F2RL1, ENSG00000289924, ENSG00000251675, SSBP2, EDIL3, EDIL3-DT, ENSG00000250437, MIR2277, GGCTP1, RGMB, RGMB-AS1, STARD4, LINC02201, PPIC, ENSG00000249996, PRDM6-AS1, CEP120, ENSG00000288766, CDC42SE2, SLC22A4,
SHROOM1, TCF7, KLHL3, BRD8, CTNNA1, CXXC5-AS1, PCDHGB2, FCHSD1, LINC01844, AC005592.2, ENSG00000249881, HMHB1, AC025437.5, GABRA1, NPM1, TSPAN17, ENSG00000253144, MAPK9-DT, IRF4, GMDS-DT, MYLK4, PSMG4, AL139095.5, ENSG00000219375, RPL21P63,
ENSG00000286277, RNU6-1114P, H4C5, PGBD1, ZNF311, HLA-E, PRR3, RN7SL353P, DDR1, SFTA2, HLA-C, ENSG00000288813, ENSG00000256851, SNORD52, SNHG32, BRD2, SLC39A7, RXRB, SYNGAP1, SPDEF, FKBP5, GLP1R, OARD1, MRPS18A, SPATS1,
CYP39A1, SLC25A27, KHDRBS2, ENSG00000289911, SENP6, AL360157.1, C6orf163, GPR63, U4, ENSG00000289020, MTRES1, SESN1, RPL7P28, GTF3C6, GOPC, SLC35F1, ENSG00000279960, RPL7AP37, TXLNB, AIG1, AL023581.1, ENSG00000278206, ENSG00000227660, GINM1, ENSG00000219433,
AL031773.1, TMEM242, ENSG00000271040, QKI, Z97205.1, AL603783.1, AC072054.1, RBAK, CCZ1B, COXFA4, AC007029.1, ENSG00000288962, SNX10-AS1, AC004080.2, AC005162.2, AC007036.1, BMPER, AC007652.2, TRGV9, TRGV3, TRGV1, MPLKIP, HECW1-IT1, LANCL2, LOC105375344,
RNU6-1080P, EIF4H, LAT2, CLIP2, ENSG00000287815, SEMA3C, ADAM22, ENSG00000273299, SAMD9, VPS50, ENSG00000278388, CASD1, AGFG2, SERPINE1, POLR2J3-UPK3BL2, POLR2J3, BCAP29, AC004839.2, LOC128031837, ENSG00000288640, GPR85, CFTR-AS1, WASL, WASL-DT, CEP41,
TSGA13, NUP205, SVOPL, KIAA1549, MRPS33, ATP6V0E2, ATP6V0E2-AS1, EIF2AP1, ENSG00000289052, FASTK, GBX1, ABCF2, ABCF2-H2BK1, ENSG00000217825, RNF32-DT, LOC105375614, ENSG00000285861, PPP1R3B, XKR6, DLC1, INTS10, SORBS3, TNFRSF10B, LOXL2-AS1, DOCK5,
CCDC25, EXTL3-AS1, RAB11FIP1, LINC03042, GPAT4, ANK1, POLB, LINC02984, MRPL15, PLAG1, ENSG00000253821, AC068389.1, NKAIN3, ENSG00000285971, DNAJC5B, MCMDC2, ENSG00000253383, LOC124901966, MRPS28, RNA5SP273, ENSG00000253415, POLR2K, AP003469.3, ENSG00000253669, ENSG00000253477,
LRP12, ZFPM2, ENSG00000289094, EMC2, LOC101060000, LOC101927413, AC103993.1, TYW2, RNF139, LINC02964, AF230666.1, AC107375.1, SLC45A4, ADGRB1, RHPN1, RHPN1-AS1, C8orf82, AC084125.3, RCL1, AL161443.1, RNU6-246P, SAXO1, RRAGA, FOCAD, FOCAD-AS1,
NDUFB6, RPS11P4, AL356489.1, DCTN3, SIGMAR1, CCL19, SPAG8, ENSG00000125385, ZCCHC7, AL445584.2, PGM5-AS1, AL162412.1, TMC1, VPS13A, VPS13A-AS1, GNA14-AS1, PSAT1, GOLM1, ENSG00000279154, IPPK, ENSG00000158169, ZNF367, AL359182.1, ENSG00000226825, LOC105376219,
RNU6-1013P, ENSG00000230185, SLC31A1, TTLL11, ZNF79, AL669970.2, SEC16A, TMEM141, ENSG00000272896, FBXW5, C8G, NRARP, EXD3, NOXA1, ENSG00000290585, MT-ND3, MT-TG, CD99P1, MIR6089, LINC03112, LINC00102, ENSG00000289237, SH3KBP1, AL928596.1, KLHL15,
ZFX, ZFX-AS1, SNRPEP9, ENSG00000229331, H2AL3, ENSG00000223714, ZNF630, AC244636.3, PRICKLE3, SYP, GSPT2, ENSG00000236571, MIR6857, KLF8, LOC128031833, MIR223HG, ZNF711, SATL1, NXF3, AMMECR1, SEPTIN6, ENSG00000279601, TENM1, HPRT1, LINC00892,
FMR1, FMR1-AS1, ENSG00000274086, FUNDC2, ENSG00000216844, MRPL20, FAAP20, CEP104, DFFB, MIR4252, ENSG00000237436, SLC45A1, CLCN6, RNU4-28P, CDA, PINK1, MIR6084, ALPL, ENSG00000285873, ZBTB40, ENSG00000215381, PITHD1, ELOA-AS1, SELENON, STMN1,
MIR3917, GPATCH3, MECR, PEF1, ENSG00000235790, AC114488.3, AL445248.1, DCDC2B, FHL3, OXCT2P1, ZFP69B-DT, LOC100128362, AL391730.2, LOC100418723, ZNF691, ZNF691-DT, DPH2, RNU5F-1, MOB3C, AL135960.1, AL050343.2, ENSG00000233664, BSND, MYSM1, AL136985.2,
CACHD1, AL357078.2, ENSG00000234496, LRRC7, AL513285.1, AK5, LMO4, RN7SL653P, RPL5, DIPK1A, TLCD4, SNX7, ENSG00000280040, NTNG1, GSTM2, KCNC4-DT, ENSG00000232791, LRIF1, C1orf162, PPM1J, ENSG00000261595, RNA5SP55, RNVU1-26, ITGA10, LIX1L,
ENSG00000287978, RIIAD1, AL589765.2, LOC101928059, ADAR, DPM3, MUC1, ENSG00000287839, MIR6738, TSACC, CCT3, HDGF, PRCC, SH2D2A, TOMM40L, FCGR3A, UAP1, ENSG00000259788, RGS4, MGST3, UCK2, MAEL, ILDR2, ATP1B1, SLC19A2,
Z99572.1, FMO4, ENSG00000237317, RASAL2, RALGPS2, ENSG00000273062, LOC124900429, ENSG00000231564, QSOX1, RN7SL654P, RNA5SP72, PTGS2, ENSG00000273129, AL136987.1, C1orf53, RIDAP1, ENSG00000228530, ENSG00000290125, MIR5191, CHI3L1, CR1L, CD46P1, RD3, AC105275.1, SLC30A1,
NSL1, TATDN3, ENSG00000282718, DUSP10, AL513314.1, LOC101927143, ENSG00000272562, STUM, CDC42BPA, ARF1, MRPL55, OBSCN-AS1, AL353593.3, COG2, ENSG00000282097, CHRM3, ZNF496, OR14A16, LYPD8, ENSG00000231743, KLF6, ENSG00000287023, PFKFB3, ENSG00000289934, PRKCQ,
LOC105376387, CCDC3, MCM10, FTLP19, NSUN6, ENSG00000223984, PIP4K2A, ENSG00000228667, FAM238C, MPP7, ENSG00000234814, AL137026.3, ZNF22-AS1, ZNF22, ENSG00000254929, ZWINT, LOC124902546, AC016821.1, NEUROG3, LOC101929021, ENSG00000229097, ENSG00000279406, ENSG00000280166, DNAJC9-AS1, KAT6B,
KCNMA1, NUTM2B-AS1, LOC642361, DYDC2, DYDC1, CCSER2, RNLS, LIPA, ENSG00000228460, TCTN3, ENTPD1, CCNJ, KAZALD1, C10orf95, ENSG00000272933, PCGF6, ENSG00000289972, RNU6-463P, MIR6715A, MIR6715B, AL158212.5, PDZD8, RPS15AP5, LINC02641, FANK1,
C10orf143, BNIP3, ZNF511, ZNF511-PRAP1, MIR3944, PHRF1, RPL26P30, ENSG00000276015, MIR4687, ENSG00000206976, TRIM6, TRIM6-TRIM34, ZNF214, NLRP14, LOC283299, NRIP3, LOC124902827, USP47, LINC00958, ENSG00000254791, SAA3P, MRGPRX1, AC023078.1, LOC100131557, LOC101929918,
PRR5L, TSPAN18, ENSG00000255267, LINC02716, MTCH2, ENSG00000255338, CNOT12, RTN4RL2, WARS1P1, OR4D9, MRPL16, MS4A1, TMEM138, ENSG00000289194, SCGB1A1, MTA2, DNAJC4, NRXN2, ENSG00000270775, AP003068.3, ZNHIT2, ENSG00000278952, OVOL1, PELI3, TCIRG1,
ENSG00000289908, ENSG00000259854, ACTE1P, MIR6754, PDE2A-AS1, FCHSD2, ENSG00000254915, LOC124902723, USP35, KCTD21, LINC02728, FZD4, AP005436.3, AMOTL1, LOC107984377, ENSG00000270753, MMP7, LINC02552, MSANTD4, ARHGAP20, BTG4, MIR34C, MIR34B, AP002008.1, ENSG00000213234,
AP002755.1, ENSG00000255239, USP2-AS1, AP001924.2, LOC124900305, OR8F1P, ENSG00000229386, ROBO4, LINC02725, KCNJ1, NFRKB, ENSG00000289832, ADIPOR2, CD9, ENSG00000269968, ENSG00000285238, ACRBP, AC018653.3, ENSG00000255977, GDF3, LOC105369728, ENSG00000291107, GCNAP1, AC091814.1, CLEC12A,
SMIM10L1, AC134349.1, LRP6, ENSG00000214772, AC007655.1, MGP, ETNK1, ETNK1-DT, SSPN-AS1, SINHCAF, DENND5B, DENND5B-AS1, RNU5F-4P, ENSG00000257718, PRICKLE1, ENSG00000258352, SLC48A1, COL2A1, C1QL4, ENSG00000257570, RNU6-199P, CELA1, ENSG00000257649, PCBP2, OR6C4,
AC073896.4, LOC124902947, LOC101927608, TAFA2, NUP107, LOC100507250, LOC124902964, ENSG00000257835, ENSG00000258048, AC024941.1, DUSP6, ENSG00000257252, NTN4, ANKS1B, AC078916.1, ACTR6, NUP37, PARPBP, ENSG00000257221, ALKBH2, VHRT, RITA1, MED13L, UNC119B, HCAR2,
ATP6V0A2, ENSG00000256128, PSPC1, ENSG00000279065, GJB6, IL17D, AL161772.1, EEF1AKMT1, SACS, SPATA13-AS1, RPL21, ENSG00000234772, ENSG00000275294, FLT3, ENSG00000237637, AL138820.1, CCDC169, CCDC169-SOHLH2, ENSG00000231404, TPT1, AL157817.1, ALG11, FBXL3, ENSG00000261666, ENSG00000271395,
RPL21P112, LINC00343, RNA5SP39, ENSG00000229792, NAXD-AS1, PCID2, CUL4A, DCUN1D2, SLC9D1, AL442125.1, EDDM3A, SNORD9, TRAJ57, TRAJ56, TRAJ55, TRAJ21, TRAJ20, ENSG00000270433, SLC22A17, AL135999.3, ENSG00000258887, MDP1, ENSG00000260669, NFATC4, SEC23A,
SEC23A-AS1, RN7SL3, ENSG00000258694, GNPNAT1, GNPNAT1-DT, AL139316.1, PCNX4, PCNX4-DT, SIX1, PRKCH, HSPA2, AL139022.2, SUSD6, PCNX1, AC004825.2, AC005520.5, FCF1, AREL1, FOS, LINC01629, AC007686.4, TMEM63C, ADCK1, GTF2A1, GTF2A1-AS1,
AL157955.1, KCNK10, ZC3H14, ENSG00000258446, CHGA, UNC79, IFI27L2, SCARNA13, AL133467.2, LINC00239, CINP, TECPR2, CLBA1, IGHVIII-67-4, IGHV3-71, ATP10A, ENSG00000256951, ENSG00000291058, LOC105370769, SPRED1, RASGRP1, LOC105370941, FSIP1, KNL1, MFAP1,
B2M, DUOXA1, AC051619.8, COXFA4L3, RNU6-1014P, ENSG00000287439, UNC13C, RORA-AS2, APH1B, AC103691.2, CLPX, MAP2K5, MAP2K5-DT, FEM1B, ENSG00000289998, AC021818.1, ENSG00000259532, THSD4, CT62, AC090826.2, ULK3, SCAPER, ENSG00000259652, HMG20A, LINGO1,
STARD5, LOC105370921, C15orf40, ENSG00000288850, BNC1, UBE2Q2P1, LINC00933, ENSG00000291159, MIR7706, FAM169BP, RNA5SP402, SNRPA1, SNRPA1-DT, AXIN1, ENSG00000282907, METTL26, JMJD8, TPSP2, HAGH, CCNF, ATP6V0C, AC004233.3, ZNF263, HMOX2, NMRAL1,
ENSG00000140650, TMEM186, ENSG00000262097, AC009152.3, DCUN1D3, ENSG00000291073, SMG1P1, RRN3P3, ENSG00000291060, TNRC6A, XPO6, SBK1, ENSG00000284685, ENSG00000205534, MIR4519, TGFB1I1, ENSG00000280132, ENSG00000261084, LOC100420642, AC026470.2, ENSG00000243609, LINC02128, AC007336.2, AC026461.3, AC018552.2,
AC018557.3, ENSG00000265690, DUS2, DDX28, MIR6773, ENSG00000260914, TERF2, DDX19B, ENSG00000260537, RNU6-1061P, RNU7-90P, AC004943.1, CNTNAP4, ENSG00000279129, C16orf46-AS1, PPIAP51, WFDC1, ENSG00000289932, ENSG00000260498, TRAPPC2L, LIAT1, LOC105371430, AC015853.2, YWHAE, LOC101927839,
ZZEF1, CYB5D2, AC004771.4, TMEM256, ENSG00000262481, ENSG00000279152, PFAS, ARHGEF15, USP43, AC118755.2, TEKT3, AC104024.3, PEMT, AC020558.1, EPN2-AS1, RPS2P46, SLC47A1, BLTP2, CRYBA1, TP53I13, AC023389.1, EVI2A, ENSG00000277511, LNCMB1, H2BN1,
CCL2, DHRS11, MRM1, ENSG00000279119, RNU6-233P, TOP2A, KRT23, LINC00974, ENSG00000278954, AC099811.5, HSD17B1-AS1, COASY, TUBG2, AC100793.2, ENSG00000267595, TMEM101, HDAC5, AC003043.2, GFAP, RPS7P11, HOXB7, ZNF652, ZNF652-AS1, PHB1, DLX3,
RSAD1, ENSG00000290053, AKAP1-DT, EPX, HSF5, SEPTIN4-AS1, RNU6-450P, ENSG00000213228, TBX2, ENSG00000267280, AC005746.2, TEX2, PRKCA, ENSG00000279361, BPTF, MIR4524B, MIR4524A, AC007423.1, SSTR2, ENSG00000264860, ENSG00000265469, ARMC7, AC022211.1, ST6GALNAC2, LOC105274304,
ENSG00000267432, ENSG00000185168, CCDC57, OGFOD3, ENSG00000262147, WDR45B, ENSG00000279613, CLUL1, NDC80, METTL4, AP000919.4, LINC00667, ENSG00000264575, AP001496.2, LINC02856, MIR4526, ZNF519, SNRPD1, SLC35D4, AC023983.2, HRH4, ENSG00000263862, KCTD1, ENSG00000286605, TTR,
PGDP1, ENSG00000263450, NOL4, ZSCAN30, ZNF271P, AC011815.1, LOC105372066, HAUS1, ENSG00000279250, LOC105372126, AC006305.1, NARS1, AC022726.2, GTSCR1, ENSG00000235297, GALR1, AC125437.1, NFATC1, CTDP1, CTDP1-DT, AC068473.5, TPGS1, ENSG00000266933, MOB3A, PLEKHJ1,
SF3A2, TLE6, S1PR4, ENSG00000289471, ENSG00000279599, DOHH, APBA3, STAP2, MIR4999, HNRNPM, ENSG00000290719, ZNF177, PIN1, PIN1-DT, S1PR2, QTRT1, SPC24, DOCK6, PLPPR2, ZSWIM4, MIR1199, SMIM46, ADGRE5, SYDE1, CYP4F36P,
AC020917.3, OCEL1, MAST3, MPV17L2, RAB3A, COPE, DDX49, LPAR2, ZNF14, ENSG00000266904, ZNF56P, ENSG00000274033, ZNF738, ZNF43, PLEKHF1, AC008798.2, AC008507.2, CEBPG, PDCD2L, UBA2, LOC124904695, ZNF181, AC020910.5, LGI4, AC002511.1,
TMEM147, TMEM147-AS1, ZFP14, ENSG00000291239, SARS2, RPS29P27, ITPKC, CYP2S1, ENSG00000255730, CEACAM3, XRCC1, PINLYP, ZNF233, CCDC61, SAE1, ENSG00000267335, CGB1, TRPM4, AC011450.1, SNORD35B, VSIG10L, AC008750.5, C19orf84, FPR3, ZNF528,
ZNF528-AS1, ZNF28, ENSG00000232220, CNOT3, MIR4752, ZNF583, ZNF304, ZNF550, ZIK1, ZNF587, ZNF497, ENSG00000269054, SH3YL1, ACP1, TMEM18-DT, MIR7158, ID2, IAH1, CYS1, NOL10, RN7SL832P, RNU2-13P, RNA5SP85, LOC124906147, WDCP,
LOC124900541, DTNB, OTOF, AGBL5, CDC42EP3, CYP1B1, TTC39DP, HNRNPA1P57, LINC01126, LRPPRC, ENSG00000288707, ENSG00000276229, ENSG00000277809, AC093702.1, LINC01820, MTIF2, ENSG00000289247, LINC02576, VTRNA2-2P, MEIS1, LINC01888, PCYOX1, TIMCC, AC022201.2, ATP6V1B1-AS1,
TEX261, EMX1, AC110614.1, AC010105.1, AC106874.1, DNAH6, PTCD3, RPIA, IGKJ3, IGKJ2, IGKJ1, ENSG00000240040, PROM2, FAHD2A, STARD7, ENSG00000204685, FER1L5, ANKRD36B, CRACDL, LIPT1, ENSG00000273155, AC007278.1, LINC01102, ENSG00000230690, RPL23AP27,
ENSG00000290119, ENSG00000225328, GCC2-AS1, SLC20A1, ENSG00000237753, ENSG00000226856, RNU6-175P, NCKAP5-AS2, ENSG00000276706, AC079163.1, LYPD6B, RND3, CACNB4, AC079790.1, SCN9A, ENSG00000231550, LINC01124, ITGA6, IFT70B, CHROMR, IMPDH1P10, KIAA2012-AS1, ENSG00000289294, AC079610.1, ATIC,
AC098820.3, CATIP, NHEJ1, CHPF, TMEM198, IRS1, AC010735.2, SCYGR9, TRIP12, FBXO36, NUCLEOLIN, ENSG00000277986, NGEF, ATG16L1, DGKD, UGT1A12P, TRPM8, LINC01891, IFT54, ENSG00000237940, SRXN1, STK35, PTPRA, DNAAF9, ENSG00000226608
